# protein-containing complex stabilizing activity

Organism: Bos taurus
Source: Gene Ontology annotations
Aspect: molecular function
Evidence codes: IEA electronic annotation

A molecular function that involves direct binding to one of the subunits of a protein-containing complex, thus preventing an interaction with a factor that would promote dissociation of the complex.

Genes annotated directly (1):
- TELO2 (telomere maintenance 2): enables, IEA

Further genes annotated to more specific terms (3):
MAP7D2 LIMA1 MAP4

Identifier: GO:0140777
Parent terms: is a molecular_function
Child terms with annotated genes: microtubule stabilizing activity (3)
